# POU3F4 (POU class 3 homeobox 4)

Organism: Homo sapiens
Source: ChEA3 tissue library, adipose
Content: genes co-expressed with the factor in samples of this tissue

Co-expressed genes (300):
S100A7A, FUT3, CTC-539A10.7, MTND5P19, CRX, OR10C1, HAP1, C13orf42, RP11-240B13.2, GABRP, MTND2P12, HHLA1, ZNF804B, CEACAM22P, CALB1, RP11-231P20.2, TERB1, SCGB3A2, CCDC150, REXO1L1P, CCDC27, HDGFL1, MTCYBP31, SPATA31D2P, HHLA2,
ABHD12B, RP11-624J6.2, RP11-702C7.2, HAMP, CASP14, ZNF556, SFTPB, RP11-234B24.5, HMGB1P39, MTND5P3, CYP8B1, CFAP54, IZUMO2, AL354828.1, TMEM182, CHST9, PLEKHS1, SULT2A1, OPHN1, LRRK1, CYSLTR1, RP11-208P4.1, CFAP74, SH2D3A, CACNG3,
MTCO1P1, RP11-249L12.1, C4orf36, ORC4, MROH7, CA5A, BCL2L15, HERC2P8, SLC26A8, GNRHR2, GPR12, HERC2P5, ACBD7, ELOCP33, RP11-382D8.5, SULT1B1, CFAP97D1, SLCO1A2, RP11-93M12.1, SLC9A4, PARP15, SPC25, PCSK5, ASTN2, FSIP2,
UTS2B, MORC4, ATP9B, B3GALT5, ATXN3, CFAP92, AC009299.4, RP11-331G2.6, NOS1, NADSYN1, GSG1, HRG, OR52J1P, MYT1L, SLC35E3, ITIH6, MDS2, PRR23B, KCNA7, ADAM3A, POU2AF1, VSIG1, PRR19, RP11-93I21.2, CYP4F8,
DAO, HTR1D, TCF23, OTOG, GOLGA6L7, AL023806.1, KPNA5, PRR27, DAND5, GABRA1, MAP3K15, MTND4P1, PCDH11X, PCDH11Y, SPATA31A7, FTO, SLC13A5, RP11-797H7.1, NOS2P3, RP11-153I24.5, TBC1D8B, CLNK, ALOX12P2, MUC7, TMEM45A,
ADAMTSL3, RHBG, RTBDN, CHRNB4, MUC17, MOBP, GOLGA6L1, NIBAN3, STRC, SLC44A3-AS1, CATSPERG, XKR9, KLK10, RP1L1, RP5-1000K24.2, TMEM212, AC110926.4, MUC4, CDHR4, LRRD1, SV2C, MAS1, GABRB2, RIMS2, IYD,
RP11-566K19.12, PACRGL, OR8S1, OR7E94P, SIAH3, MTND5P23, CDH8, NR1I3, MAST1, VWA3B, CYP2B6, PCDHA9, FAR2P1, GPX5, ZNF554, DSCAM, MAB21L3, AGBL1, LDHBP1, RP11-153M7.3, OLA1P3, OR7E163P, MTND5P1, IGHVII-30-43, KLHL33,
ZNF716, GABRB3, AC111200.2, MTND5P13, HELB, KCNK10, LPO, PTCHD1, CTB-134H23.3, C3P1, AC009967.3, MIPOL1, FRK, KCNJ6, RP11-432M8.5, RASEF, RPL39L, RPH3A, CACNG8, ADGRG4, ZNF365, ZNF774, GPR82, BOLL, MORN3,
ELMOD1, WDR87, RP11-1217F2.9, C12orf76, MTND5P35, DUOX2, RP11-390M11.1, SLC6A20, PGM5P2, MTCO1P6, OR4A14P, OR7D2, STK33, PTGES3L, RNFT2, TUBB4A, LRTOMT, MTCYBP19, HTR1E, TLCD3B, ST8SIA2, HNRNPA1P40, ZNF793, TMEM116, GALNTL6,
LYPD5, OR5B17, CACNA1F, AL356289.1, FAM228B, NEDD4, TFAP2D, BLOC1S6, ZNF713, CYP2B7P, ZNF620, RP11-1E11.2, TMEM91, SLC19A4P, SLC5A5, ZKSCAN3, MTCO2P9, SLC27A5, RP11-169L17.3, OR8A1, KIR2DS5, NCMAP, SEC14L6, ADGRF1, USP17L9P,
SLC6A5, SSX2B, LIN28A, FLG2, MTND5P32, IGHVII-20-3, KIR3DX1, TNFRSF9, AP1S3, FAM241A, SLC28A2, TBX10, MROH3P, ANKRD36BP2, OR2B8, KIAA1328, SPIB, HYKK, MUC12, TXNDC8, AC005176.2, KRTAP10-5, MCF2L2, OR5M13P, PSG2,
ARMC10, OR8U1, L2HGDH, SLC12A3, SRRM4, DCX, B3GNT6, MPIG6B, NF1P9, C5AR2, POU5F1, SGSM1, ZSWIM5P3, CCDC125, ZNF665, AC004987.9, C2orf81, ZNF519, CYP3A43, AC105342.1, HYDIN, OR2AT2P, MGAT4C, FAM169BP, SPIRE2
